# unfolded protein holdase activity

Organism: Homo sapiens
Source: Gene Ontology annotations
Aspect: molecular function
Evidence codes: IDA direct assay; IEA electronic annotation; ISS sequence or structural similarity

A protein carrier activity that binds to a protein in an unfolded state and escorts it to an acceptor molecule or to a specific location. The unfolded protein carrier prevents aggregation of the target protein while its being delivers to its final destination.

Genes annotated directly (12):
- AIP (AHR interacting HSP90 co-chaperone): enables, IDA (part of protein maturation) PMID:14557246
- DNAJB11 (DnaJ heat shock protein family (Hsp40) member B11): enables, IEA
- PFDN1 (prefoldin subunit 1): enables, IDA PMID:30955883
- PFDN2 (prefoldin subunit 2): enables, IDA PMID:30955883
- PFDN4 (prefoldin subunit 4): enables, IDA PMID:30955883
- PFDN5 (prefoldin subunit 5): enables, IDA PMID:30955883
- PFDN6 (prefoldin subunit 6): enables, IDA PMID:30955883
- TIMM10 (translocase of inner mitochondrial membrane 10): enables, IDA PMID:16387659
- TIMM10B (translocase of inner mitochondrial membrane 10B): enables, ISS
- TIMM9 (translocase of inner mitochondrial membrane 9): enables, IDA PMID:16387659
- TTC1 (tetratricopeptide repeat domain 1): enables, IDA PMID:38428433
- VBP1 (VHL binding protein 1): enables, IDA PMID:30955883

Identifier: GO:0140309
Synonyms: holdase; holdase-carrier chaperone; unfolded protein carrier activity
Parent terms: is a protein carrier activity
